GO Biological Process Annotations 2023
Organism: Homo sapiens
Source: Harmonizome
curated annotations of genes with biological processes

mesangial cell development: ACTA2, OXSR1
  The process whose specific outcome is the progression of a mesangial cell in the kidney over time, from its formation to the mature structure. (Gene Ontology, GO_0072143)
deoxyribose phosphate biosynthetic process: RRM1, RRM2, RRM2B
  The chemical reactions and pathways resulting in the formation of deoxyribose phosphate, the phosphorylated sugar 2-deoxy-erythro-pentose. (Gene Ontology, GO_0046385)
negative regulation of caveolin-mediated endocytosis: PROM2, UNC119
  Any process that stops, prevents or reduces the frequency, rate or extent of caveolin-mediated endocytosis. (Gene Ontology, GO_2001287)
oculomotor nerve morphogenesis: TFAP2A
phosphatidylinositol 5-phosphate metabolic process: MTMR3, PIKFYVE
water-soluble vitamin biosynthetic process: RFK, RGN
  The chemical reactions and pathways resulting in the formation of any of a diverse group of vitamins that are soluble in water. (Gene Ontology, GO_0042364)
glucose mediated signaling pathway: ADCY8, AGER, MLXIPL, NKX6-1, PDX1
  The process in which a change in the level of mono- and disaccharide glucose trigger the expression of genes controlling metabolic and developmental processes. (Gene Ontology, GO_0010255)
regulation of keratinocyte apoptotic process: GSN, PIAS4, SERPINB13, SFRP4, ZFP36, ZFP36L1
  Any process that modulates the frequency, rate or extent of keratinocyte apoptotic process. (Gene Ontology, GO_1902172)
negative regulation of gastric acid secretion: FLNB, PTGER3, TFF2
  Any process that decreases the rate frequency or extent of gastric secretion. Gastric secretion is the regulated release of gastric acid (hydrochloric acid) by parietal or oxyntic cells during digestion. (Gene Ontology, GO_0060455)
positive regulation of endoribonuclease activity: HSPA1A
succinate transport: SLC13A2, SLC13A3, SLC13A5, SLC16A1, SLC25A10, SLC25A11
  The directed movement of succinate, the dianion of ethane dicarboxylic acid, into, out of or within a cell, or between cells, by means of some agent such as a transporter or pore. (Gene Ontology, GO_0015744)
inner cell mass cell differentiation: TET1
  The process in which a relatively unspecialized cell acquires specialized features of an inner cell mass cell. (Gene Ontology, GO_0001826)
positive regulation of lymphocyte mediated immunity: HLA-E, IL1B, SH2D1B, ZBTB1
  Any process that activates or increases the frequency, rate, or extent of lymphocyte mediated immunity. (Gene Ontology, GO_0002708)
urea transport: AQP11, AQP8, SLC14A1, SLC14A2, UPK3A
  The directed movement of urea into, out of or within the cell. Urea is the water-soluble compound H2N-CO-NH2. (Gene Ontology, GO_0015840)
mitochondrial seryl-tRNA aminoacylation: SARS2
cranial suture morphogenesis: MSX2, TWIST1
  The process in which any suture between cranial bones is generated and organized. (Gene Ontology, GO_0060363)
smooth muscle cell proliferation: CCN3, NAA35
  The multiplication or reproduction of smooth muscle cells, resulting in the expansion of a cell population. (Gene Ontology, GO_0048659)
polyphosphate metabolic process: MINPP1
  The chemical reactions and pathways involving a polyphosphate, the anion or salt of polyphosphoric acid. (Gene Ontology, GO_0006797)
disaccharide catabolic process: LCT, MGAM, SI, TREH
  The chemical reactions and pathways resulting in the breakdown of disaccharides, sugars composed of two monosaccharide units. (Gene Ontology, GO_0046352)
L-glutamine import across plasma membrane: SLC38A2, SLC38A3, SLC38A5
guanine nucleotide transport: ABCC5, SLC17A9
negative regulation of dendritic spine maintenance: FYN, GRIN2B, PRNP
insulin receptor recycling: SORL1
  The process that results in the return of an insulin receptor to an active state at the plasma membrane. An active state is when the receptor is ready to receive an insulin signal. Internalized insulin receptors can be recycled to the plasma membrane or sorted to lysosomes for protein degradation. (Gene Ontology, GO_0038020)
sucrose catabolic process: SI
  The chemical reactions and pathways resulting in the breakdown of sucrose, the disaccharide fructofuranosyl-glucopyranoside. (Gene Ontology, GO_0005987)
transepithelial ammonium transport: RHBG, RHCG, SLC12A2
  The directed movement of ammonium ions from one side of an epithelium to the other. (Gene Ontology, GO_0070634)
purine-containing compound catabolic process: DNPH1, DPYD, NT5C1B, NUDT1, NUDT15, URAD
  The chemical reactions and pathways resulting in the breakdown of a purine-containing compound, i.e. any compound that contains purine or a formal derivative thereof. (Gene Ontology, GO_0072523)
negative regulation of glycoprotein metabolic process: APCS, CST3, PITX3
  Any process that stops, prevents or reduces the frequency, rate or extent of glycoprotein metabolic process. (Gene Ontology, GO_1903019)
protein transport along microtubule: BAG3, CAMSAP3, CLIP3
mitotic chromosome movement towards spindle pole: CENPE, DLGAP5, KPNB1
  The cell cycle process in which the directed movement of chromosomes from the center of the spindle towards the spindle poles occurs. This mediates by the shortening of microtubules attached to the chromosomes, during mitosis. (Gene Ontology, GO_0007079)
negative regulation of sister chromatid cohesion: ESPL1, WAPL
  Any process that stops, prevents, or reduces the frequency, rate or extent of sister chromatid cohesion. (Gene Ontology, GO_0045875)
